# 2q13 microdeletion syndrome

Organism: Homo sapiens
Source: Orphanet rare diseases and associated genes

Associated genes (2):
- TMEM87B (transmembrane protein 87B): role in the phenotype, PMID:24694933
- FBLN7 (fibulin 7): role in the phenotype, PMID:24694933

Identifier: ORPHA:684742
Parent terms: is a Rare syndrome with cardiac malformations; is a Partial deletion of the long arm of chromosome 2 syndrome; is a Multiple congenital anomalies/dysmorphic syndrome-intellectual disability; is a Genetic multiple congenital anomalies/dysmorphic syndrome-intellectual disability
